Compound: podophyllotoxin
Species: Homo sapiens
Database: DSigDB
Evidence: approved drug, ChEMBL activity

Targets (4):
- CYP3A4 (cytochrome P450 family 3 subfamily A member 4): Potency 1995.3 nM
- GMNN (geminin DNA replication inhibitor): Potency 21.1 nM; Potency 16.8 nM; Potency 23.1 nM
- NR0B1 (nuclear receptor subfamily 0 group B member 1): IC50 2145.0 nM
- PAX8 (paired box 8): AC50 260.0 nM
